Organism: Homo sapiens
Source: Enrichr library DisGeNET
Set type: genes associated with a disease
Resource: https://www.disgenet.org

Genes (33):
SIM1 NTRK1 SMN2 ECE1 PHOX2B TCF4 SCN11A TPSAB1 PMP22 AAAS CCT5 SMN1 SCN9A TSPYL1 NGF WDR45 GLA BRAT1 ASCL1 DBH RET LEP VPS11 PINK1 KIF5A
FMR1 SNCA PRNP VAPB TTR GMPPA RMND1 LIFR

Set: Dysautonomia
